Gene list: RPF1
Species: Homo sapiens
Database: Enrichr library BioPlex 2017
Set type: proteins that physically interact with the named protein or belong to its complex
Resource: http://bioplex.hms.harvard.edu/

Genes (28):
- RPL30 (ribosomal protein L30)
- WDR74 (WD repeat domain 74)
- ZNF324 (zinc finger protein 324)
- RPL37A (ribosomal protein L37a)
- MAK16 (MAK16 homolog)
- MACROH2A2 (macroH2A.2 histone)
- E4F1 (E4F transcription factor 1)
- STAU2 (staufen double-stranded RNA binding protein 2)
- SART3 (spliceosome associated factor 3, U4/U6 recycling protein)
- CNBP (CCHC-type zinc finger nucleic acid binding protein)
- NIFK (nucleolar protein interacting with the FHA domain of MKI67)
- ZNF689 (zinc finger protein 689)
- MAGEB10 (MAGE family member B10)
- RPL14 (ribosomal protein L14)
- UPF1 (UPF1 RNA helicase and ATPase)
- ZNF460 (zinc finger protein 460)
- NPM1 (nucleophosmin 1)
- MRPS5 (mitochondrial ribosomal protein S5)
- RRP8 (ribosomal RNA processing 8)
- RPL26L1 (ribosomal protein L26 like 1)
- ZNF324B (zinc finger protein 324B)
- RPL18A (ribosomal protein L18a)
- RPS6 (ribosomal protein S6)
- ZBTB11 (zinc finger and BTB domain containing 11)
- RPS16 (ribosomal protein S16)
- ZNF512 (zinc finger protein 512)
- ZC3H3 (zinc finger CCCH-type containing 3)
- ZCRB1 (zinc finger CCHC-type and RNA binding motif containing 1)
